Organism: Mus musculus
Source: Rat Genome Database disease ontology annotations
Evidence codes: IAGP association of genotype and phenotype; ISO sequence orthology

Genes annotated directly (1):
- Kctd1 (potassium channel tetramerisation domain containing 1): IAGP from MouseDO; ISO from CTD; ISO from OMIM; 1 more

Disease: scalp-ear-nipple syndrome
An ectodermal dysplasia characterized by cutis aplasia of the scalp, breast anomalies that range from hypothelia or athelia to amastia, and minor anomalies of the external ears that has material basis in heterozygous mutation in the KCTD1 gene on chromosome 18q11.2.
Identifier: DOID:0111550
Synonyms: Finlay-Marks syndrome; hereditary syndrome of lumpy scalp, odd ears and rudimentary nipples; SENS; SEN syndrome
Parent terms: is a autosomal dominant disease; is a hypospadias; is a ectodermal dysplasia; is a Muscle Hypotonia
